2-hydroxyphytanoyl-CoA lyase activity
Homo sapiens, Gene Ontology annotations

Catalysis of the reaction: 2-hydroxyphytanoyl-CoA = 2,6,10,14-tetramethylpentadecanal + formyl-CoA.

Identifier: GO:0106376
Parent terms: is a 2-hydroxyacyl-CoA lyase activity
Aspect: molecular function
Evidence codes: EXP inferred from experiment; IEA electronic annotation

Genes annotated directly (1):
- HACL1 (2-hydroxyacyl-CoA lyase 1): enables, EXP PMID:28289220; IEA
